Organism: Danio rerio
Source: Gene Ontology annotations
Aspect: biological process
Evidence codes: IBA biological aspect of ancestor; IDA direct assay

Genes annotated directly (4):
- bcas3 (BCAS3 microtubule associated cell migration factor): involved in, IBA
- gcga (glucagon a): acts upstream of or within, IDA PMID:19793957
- lepb (leptin b): acts upstream of or within, IDA PMID:19293295
- mrap2b (melanocortin 2 receptor accessory protein 2b): acts upstream of or within, IDA PMID:24709359

Further genes annotated to more specific terms (42):
- asns (asparagine synthetase)
- atf4a (activating transcription factor 4a)
- atg14 (autophagy related 14)
- atg5 (ATG5 autophagy related 5 homolog (S. cerevisiae))
- becn1 (beclin 1, autophagy related)
- cart1 (cocaine- and amphetamine-regulated transcript 1)
- cart3 (cocaine- and amphetamine-regulated transcript 3)
- cpeb4a (cytoplasmic polyadenylation element binding protein 4a)
- depdc5 (DEP domain containing 5, GATOR1 subcomplex subunit)
- gabarapa (GABA type A receptor-associated protein a)
- impact (impact RWD domain protein)
- itfg2 (integrin alpha FG-GAP repeat containing 2)
- jmy (junction mediating and regulatory protein, p53 cofactor)
- kics2 (KICSTOR subunit 2)
- mios (missing oocyte, meiosis regulator, homolog (Drosophila))
- nprl3 (NPR3-like, GATOR1 complex subunit)
- nuak2 (NUAK family, SNF1-like kinase, 2)
- nupr1b (nuclear protein 1b)
- pak1 (p21 protein (Cdc42/Rac)-activated kinase 1)
- pak4 (p21 protein (Cdc42/Rac)-activated kinase 4)
- pak6b (p21 protein (Cdc42/Rac)-activated kinase 6b)
- pex2 (peroxisomal biogenesis factor 2)
- prkaa1 (protein kinase, AMP-activated, alpha 1 catalytic subunit)
- prkaa2 (protein kinase, AMP-activated, alpha 2 catalytic subunit)
- prkag2a (protein kinase, AMP-activated, gamma 2 non-catalytic subunit a)
- prkag2b (protein kinase, AMP-activated, gamma 2 non-catalytic subunit b)
- prkag3b (protein kinase, AMP-activated, gamma 3b non-catalytic subunit)
- rnf152 (ring finger protein 152)
- rptor (regulatory associated protein of MTOR, complex 1)
- rragcb (Ras-related GTP binding Cb)
- rragd (ras-related GTP binding D)
- samtor (S-adenosylmethionine sensor upstream of mTORC1)
- seh1l (SEH1-like (S. cerevisiae))
- sesn3 (sestrin 3)
- sesn4 (sestrin 4)
- si:ch211-250g4.3 (si:ch211-250g4.3)
- tbc1d7 (TBC1 domain family, member 7)
- vps41 (VPS41 subunit of HOPS complex)
- wdr24 (WD repeat domain 24)
- wdr45 (WD repeat domain 45)
- wdr45b (WD repeat domain 45B)
- wdr59 (WD repeat domain 59)

GO term: response to starvation
Any process that results in a change in state or activity of a cell or an organism (in terms of movement, secretion, enzyme production, gene expression, etc.) as a result of a starvation stimulus, deprivation of nourishment.
Identifier: GO:0042594
Parent terms: is a response to stress; is a response to nutrient levels
Child terms with annotated genes: cellular response to starvation (41); response to amino acid starvation (17)
